microRNA set: spherical high-density lipoprotein particle (GO:0034366)
Species: Mus musculus
Database: miEAA, GO Annotations indirect mature

microRNAs (2):
mmu-miR-15a-5p, mmu-miR-301b-3p
